# edematous ventral trunk

Organism: Xenopus laevis
Source: Xenbase phenotype annotations

Abnormal accumulation of fluid in ventral trunk.

Genes whose perturbation gives this phenotype (17):
- cfap144.L (cilia and flagella associated protein 144 L homeolog): morpholino injection PMID:30279523
- eps15l1.L (epidermal growth factor receptor pathway substrate 15-like 1 L homeolog): mRNA injection PMID:22724065
- eps15l1.S (epidermal growth factor receptor pathway substrate 15-like 1 S homeolog): mRNA injection PMID:22724065
- gpr4l.2.S (G protein-coupled receptor 4 like gene 2 S homeolog): mRNA injection PMID:26244992
- gpr4l.L (G protein-coupled receptor 4 like gene 1 L homeolog): mRNA injection PMID:26244992
- nav2.L (neuron navigator 2 L homeolog): CRISPR PMID:38152138
- nav2.S (neuron navigator 2 S homeolog): CRISPR PMID:38152138
- nog4.L (noggin 4 L homeolog): morpholino injection PMID:26973133
- nog4.S (noggin 4 S homeolog): morpholino injection PMID:26973133
- pax2.L (paired box 2 L homeolog): morpholino injection PMID:25446030
- pax2.S (paired box 2 S homeolog): morpholino injection PMID:25446030
- pax8.L (paired box 8 L homeolog): morpholino injection PMID:25446030
- pax8.S (paired box 8 S homeolog): morpholino injection PMID:25446030
- pkdcc.L (protein kinase domain containing, cytoplasmic, gene 1 L homeolog): morpholino injection PMID:27209239
- pkdcc.S (protein kinase domain containing, cytoplasmic, gene 1 S homeolog): morpholino injection PMID:27209239
- shh.L (sonic hedgehog L homeolog): morpholino injection PMID:21276789
- shh.S (sonic hedgehog S homeolog): morpholino injection PMID:21276789

Identifier: XPO:0141320
Synonyms: edema in ventral trunk; oedema in ventral trunk
